Disease: retinitis pigmentosa 18
Species: Caenorhabditis elegans
Database: Alliance of Genome Resources disease annotations
Description: A retinitis pigmentosa that has material basis in mutation in the PRPF3 gene on chromosome 1q21.
Identifier: DOID:0110356
Synonyms: PRPF3-related condition; PRPF3-RELATED DISORDERS; RP18
Parent terms: is a autosomal dominant disease; is a retinitis pigmentosa
Evidence codes: IEA electronic annotation

Associated genes (1):
- prp-3 (U4/U6 small nuclear ribonucleoprotein Prp3): implicated via orthology, IEA based on PRPF3 (Hsa), Prpf3 (Mmu)
